# galactose absent from cell wall

Organism: Schizosaccharomyces pombe
Source: PomBase single-locus phenotype annotations

A cell phenotype observed in the vegetative growth phase of the life cycle in which the amount of galactose measured in the cell wall is too low to detect.

Genes whose perturbation gives this phenotype (1):
- gms1 (Golgi UDP-galactose transmembrane transporter Gms1): gms1delta (deletion, Substance quantification) PMID:9125114; gms1delta (deletion, Other) PMID:9125114; gms1delta (deletion, microscopy) PMID:11447596

Identifier: FYPO:0002629
Synonyms: galactose absent from cell wall during vegetative growth
Parent terms: is a substance absent from cell during vegetative growth; is a decreased level of substance in cell wall during vegetative growth
